Organism: Homo sapiens
Source: Enrichr library DSigDB
Set type: genes related to a drug: targets, kinase assay hits, perturbation signatures and literature links
Resource: http://tanlab.ucdenver.edu/DSigDB/DSigDBv1.0/

Genes (32):
- ABCB11 (ATP binding cassette subfamily B member 11)
- ABHD5 (abhydrolase domain containing 5, lysophosphatidic acid acyltransferase)
- ADRB2 (adrenoceptor beta 2)
- ARNT (aryl hydrocarbon receptor nuclear translocator)
- ATG4B (autophagy related 4B cysteine peptidase)
- BAX (BCL2 associated X, apoptosis regulator)
- BCL2L1 (BCL2 like 1)
- CASP9 (caspase 9)
- CRHBP (corticotropin releasing hormone binding protein)
- CRHR2 (corticotropin releasing hormone receptor 2)
- DNMT1 (DNA methyltransferase 1)
- FEN1 (flap structure-specific endonuclease 1)
- GSTO1 (glutathione S-transferase omega 1)
- IDE (insulin degrading enzyme)
- IL1B (interleukin 1 beta)
- KDM4A (lysine demethylase 4A)
- MCL1 (MCL1 apoptosis regulator, BCL2 family member)
- NR2E3 (nuclear receptor subfamily 2 group E member 3)
- PAFAH2 (platelet activating factor acetylhydrolase 2)
- PLA2G1B (phospholipase A2 group IB)
- PLA2G7 (phospholipase A2 group VII)
- PLIN5 (perilipin 5)
- POLH (DNA polymerase eta)
- POLI (DNA polymerase iota)
- POLK (DNA polymerase kappa)
- PPP1CA (protein phosphatase 1 catalytic subunit alpha)
- SUMO1 (small ubiquitin like modifier 1)
- TACC3 (transforming acidic coiled-coil containing protein 3)
- TNNC1 (troponin C1, slow skeletal and cardiac type)
- TNNI3 (troponin I3, cardiac type)
- TNNT2 (troponin T2, cardiac type)
- WRN (WRN RecQ like helicase)

Gene list: indocyanine green CTD 00006145
